positive regulation of T-helper 17 cell lineage commitment
Rattus norvegicus, Gene Ontology annotations

Any process that activates or increases the frequency, rate or extent of T-helper 17 cell lineage commitment.

Identifier: GO:2000330
Synonyms: positive regulation of T-helper 17 cell fate commitment; positive regulation of Th17 cell lineage commitment; positive regulation of Th17 fate commitment
Parent terms: is a positive regulation of cell fate commitment; is a positive regulation of T-helper 17 cell differentiation; is a regulation of T-helper 17 cell lineage commitment
Regulates: positively regulates T-helper 17 cell lineage commitment
Aspect: biological process
Evidence codes: IBA biological aspect of ancestor; IEA electronic annotation; ISO sequence orthology; ISS sequence or structural similarity

Genes annotated directly (5):
- Ep300 (EP300 lysine acetyltransferase): involved in, ISO
- Brd2 (bromodomain containing 2): involved in, ISS; IEA; ISO
- Il23a (interleukin 23 subunit alpha): involved in, IBA; IEA; ISO
- Opa1 (OPA1, mitochondrial dynamin like GTPase): involved in, ISS; ISO
- Brd4 (bromodomain containing 4): involved in, ISO
